# TG(16:0/22:6(4Z,7Z,10Z,13Z,16Z,19Z)/18:4(6Z,9Z,12Z,15Z))

Organism: Homo sapiens
Source: Harmonizome dataset HMDB Metabolites of Enzymes
Set type: metabolite
Association: protein-metabolite associations by manual literature curation
Measurement: association by literature curation

Genes (34):
- MTTP (microsomal triglyceride transfer protein)
- PNPLA3 (patatin like domain 3, 1-acylglycerol-3-phosphate O-acyltransferase)
- PNLIPRP1 (pancreatic lipase related protein 1)
- CPT1A (carnitine palmitoyltransferase 1A)
- MOGAT3 (monoacylglycerol O-acyltransferase 3)
- PLB1 (phospholipase B1)
- MGLL (monoglyceride lipase)
- P4HB (prolyl 4-hydroxylase subunit beta)
- APOE (apolipoprotein E)
- LPL (lipoprotein lipase)
- MOGAT1 (monoacylglycerol O-acyltransferase 1)
- SLC27A1 (solute carrier family 27 member 1)
- LIPE (lipase E, hormone sensitive type)
- LIPG (lipase G, endothelial type)
- PNLIP (pancreatic lipase)
- APOA4 (apolipoprotein A4)
- LIPA (lipase A, lysosomal acid type)
- APOA1 (apolipoprotein A1)
- CPT1B (carnitine palmitoyltransferase 1B)
- LIPC (lipase C, hepatic type)
- PNPLA4 (patatin like domain 4, phospholipase and triacylglycerol lipase)
- CD36 (CD36 molecule (CD36 blood group))
- PNLIPRP2 (pancreatic lipase related protein 2 (gene/pseudogene))
- CEL (carboxyl ester lipase)
- APOC3 (apolipoprotein C3)
- APOA5 (apolipoprotein A5)
- DGAT1 (diacylglycerol O-acyltransferase 1)
- APOB (apolipoprotein B)
- DGAT2 (diacylglycerol O-acyltransferase 2)
- CES1 (carboxylesterase 1)
- CPT2 (carnitine palmitoyltransferase 2)
- LIPF (lipase F, gastric type)
- MOGAT2 (monoacylglycerol O-acyltransferase 2)
- CETP (cholesteryl ester transfer protein)

Link: http://www.hmdb.ca/metabolites/HMDB44635
